Organism: Homo sapiens
Source: miEAA, miRBase Cluster precursor

microRNAs (3):
hsa-mir-3202-2, hsa-mir-3202-1, hsa-mir-718

microRNA set: chrX 153981097 154019989
